Phenotype: decreased size of the cranial skeleton
Species: Xenopus laevis
Database: Xenbase phenotype annotations
Description: An abnormal reduction in the size of the cranial skeleton.
Identifier: XPO:0128397
Synonyms: abnormally small cranial skeleton

Genes whose perturbation gives this phenotype (1):
- kmt2d.L (lysine methyltransferase 2D L homeolog): morpholino injection PMID:31813957
